# Seckel syndrome 6

Organism: Rattus norvegicus
Source: Rat Genome Database disease ontology annotations
Evidence codes: ISO sequence orthology

A Seckel syndrome that has material basis in homozygous mutation in the CEP63 gene on chromosome 3q22.

Genes annotated directly (1):
- Cep63 (centrosomal protein 63): ISO from OMIM; ISO from ClinVar PMID:16199547

Identifier: DOID:0070006
Synonyms: CEP63-RELATED CONDITION; SCKL6
Parent terms: is a Seckel syndrome
